Organism: Homo sapiens
Source: Harmonizome dataset GWASdb SNP-Phenotype Associations
Set type: phenotype
Association: gene-phenotype associations by manual GWAS curation
Measurement: genetic association by data aggregation from genome-wide association and other genetic association studies

Genes (113):
TNRC6B BET1L HNF1B LOC643623 USP10 APBA2 KAT2B ADAM12 LINC00189 CACNA2D3 LINGO2 DCC ABCC1 FARP1 CACNA1C OGFRL1 FRMD8 CPED1 TTC23 PCSK6 IQSEC3 ITPR2 MAN1B1 NEDD4L LOC146513
SHROOM3 ZMYND15 TTYH1 LOC100507195 BTNL2 ALKBH6 DOCK1 CLIP3 SRGAP1 SCARB1 PTPRO PAQR5 GPA33 ADARB2 AIFM2 SP100 GTSF1 RNF168 RNLS CNBD1 FAM13A DPH6 MRPL23 FOXP1 PRLR
ARHGEF10 PPA2 DLG2 PRKN GNAI1 NUDT3 PITPNM3 FGFR2 DOCK5 CDH23 LRP1 DGKI TMEM222 NRG3 CEP128 DSCAML1 DAB1 PKHD1 GABRB1 AADACL3 ARID1A INSC LOXHD1 MARCHF1 MTHFR
SLIT3 MROH2A RAI1 LOC100287010 MTUS1 ADGRB3 SASH1 ONECUT2 MAGI1 NDFIP1 XRN1 BBS12 GSTO1 ROBO2 TMPRSS4 SH2D7 CETN4P PCSK2 SPPL2A VWDE CDYL2 PALLD CTIF KCTD16 FOXN3
CDHR3 IFNAR2 FYN CTNND2 TTC12 HEATR1 RIC1 LINC01630 GAS2 CACNG2 PEX1 GLRA3 MAPK4

Gene set: uterine neoplasm
A tumor (abnormal growth of tissue) of the uterus. (Human Phenotype Ontology, HP_0010784)
Link: http://jjwanglab.org/gwasdb/gwasdb2/gwasdb2/go_trait/HP:0010784
